IL17A (Homo sapiens): relations recorded in curated interaction databases

IL17A interacts with ATP1A3 (BioGRID) [PMID 26186194, 33961781]; BNC1 (IntAct) [PMID 33179750]; CREM (IntAct) [PMID 22025620]; DNMT3A (IntAct) [PMID 22025620]; DPH2 (IntAct/BioGRID) [PMID 25416956]; DPP8 (IntAct/BioGRID) [PMID 26186194, 28514442, 33961781]; EBF3 (IntAct) [PMID 33179750]; ESRRB (IntAct) [PMID 33179750]; ESRRG (IntAct) [PMID 33179750]; HDAC1 (IntAct) [PMID 22025620]; IL17RA (IntAct/DIP/BioGRID) [PMID 9367539, 26186194, 28514442, 33961781]; IL2 (IntAct/BioGRID) [PMID 26186194, 28514442, 33961781]; KCNIP4 (IntAct/BioGRID) [PMID 32296183]; LONP2 (IntAct/BioGRID) [PMID 26186194, 28514442, 33961781]; NR1H4 (IntAct) [PMID 33179750]; NR2C2 (IntAct) [PMID 33179750]; NR2F1 (IntAct) [PMID 33179750]; NR2F2 (IntAct) [PMID 33179750]; NR2F6 (IntAct) [PMID 33179750]; RACK1 (HPRD) [PMID 9367539]; RORC (IntAct) [PMID 33179750]; RUNX3 (IntAct) [PMID 33179750]; RXRG (IntAct) [PMID 33179750]; TBX20 (IntAct) [PMID 33179750]; TRAF3IP2 (BioGRID) [PMID 19825828].
IL17A interacts with TRAF6 (BioGRID) [PMID 19825828]; TXNDC15 (IntAct/BioGRID) [PMID 26186194, 28514442, 33961781]; ZDHHC7 (IntAct) [PMID 33179750]; ZDHHC9 (IntAct) [PMID 33179750]; ZNF622 (IntAct) [PMID 33179750]; ZNF710 (IntAct) [PMID 33179750].